Spondylocostal dysostosis 3
Homo sapiens, Enrichr library Rare Diseases GeneRIF ARCHS4 Predictions

Set type: genes associated with a disease
Resource: https://www.ncbi.nlm.nih.gov/gene/about-generif

Genes (200):
AACS, ABC7-42404400C24.1, ABC7-42418200C9.1, ABCB9, ABHD1, AC004386.4, AC005176.2, AC009967.3, AC016712.1, AC019109.1, ADCY9, ADGRD2, AFMID, AL353898.1, AL354828.2, ALG14, ANKRD36B, AP006285.1, AP006285.2, AP1M1, AP4S1, ARGFXP1, ASB18, ATAT1, ATCAY,
ATP8B3, ATXN2, BLCAP, BPNT1, C12orf57, C19orf48P, CA5A, CABP4, CARD14, CATSPER2, CBFA2T2, CCAR1, CCNB3P1, CDC5L, CFAP97D1, CHRNB4, CHST5, CKB, CLCN2, CMB9-22P13.1, CNR2, CPT1C, CRB1, CSKMT, CSTPP1,
CTC-281F24.3, CTC1, CTD-2521M24.4, DACT3, DAND5, DBP, DCAKD, DLL1, DOCK8-AS1, DPP9, DPYSL4, DRAXIN, EIF4A2, EXD1, FAM3A, FCGR2A, FSD2, FXYD6, GABPB2, GDAP1L1, GK5, GNRHR2, GPR83, GSTT4, GTF2IP7,
GTF2IRD2, GUSBP2, GUSBP3, HAP1, HCAR1, HES6, HINFP, HINT3, HSD11B1L, IZUMO2, KB-1980E6.2, KCNE4, KCNMB4, KLC1, LINC02210, LRMDA, LRRC36, LRRC49, MAGED4, MARCKSL1P2, MARVELD2, MCF2L2, MLLT11, MORN3, MRNIP,
MTHFD2P1, MTRNR2L3, NDUFS7, NEUROD1, NHLH1, NOP56, NPFFR1, P2RX5-TAX1BP3, PCBP4, PCDHB1, PCDHB2, PCDHGA1, PCDHGA8, PDE6A, PDZD7, PGBD4, PKD1L2, PLIN5, POLN, RABGGTB, RAD52, RGS16, RP1-34L19.1, RP11-111M22.2, RP11-1348G14.1,
RP11-154D6.2, RP11-252A24.2, RP11-2I17.1, RP11-307A17.2, RP11-346I3.2, RP11-347C12.3, RP11-354K4.1, RP11-38O23.4, RP11-566K19.12, RP11-77H9.1, RP13-198D9.4, RP3-499B10.3, RP5-1000K24.2, S1PR3, SAG, SCAND2P, SCAND3, SEC14L6, SFI1, SHF, SHOX, SIAE, SLC19A4P, SLC36A2, SLC4A8,
SNHG32, SPACA6, STOML1, SUZ12P1, TAF1D, TAGLN3, TCF23, TMEM107, TMEM116, TMEM120B, TMEM169, TMEM266, TRAPPC5, TRIM72, TRIM73, TSLIG3C, TSPAN10, TUBA1A, UBAP2, USHBP1, USP11, VPS53, VWA5B1, WDR31, WFDC11,
YWHAQP5, ZBTB25, ZBTB8A, ZBTB8B, ZFR2, ZNF26, ZNF347, ZNF382, ZNF397, ZNF414, ZNF546, ZNF557, ZNF568, ZNF578, ZNF66, ZNF674, ZNF688, ZNF70, ZNF713, ZNF716, ZNF75A, ZNF774, ZNF793, ZNF99, ZSCAN5A
